Disease: isolated hyperchlorhidrosis
Species: Rattus norvegicus
Database: Alliance of Genome Resources disease annotations
Description: A skin disease characterized by excessive loss of salt in sweat resulting in low levels of salt in the blood in the absence of other symptoms that has material basis in homozygous or compound heterozygous mutation in the CA12 gene on chromosome 15q22.2.
Identifier: DOID:0111371
Synonyms: CA12-RELATED CONDITION; carbonic anhydrase XII deficiency; HYCHL
Parent terms: is a autosomal recessive disease; is a inherited metabolic disorder; is a Hyperhidrosis
Evidence codes: IEA electronic annotation

Associated genes (1):
- Ca12 (carbonic anhydrase 12): implicated via orthology, IEA based on CA12 (Hsa)
